mycophenolic acid acyl-glucuronide esterase activity
Macaca mulatta, Gene Ontology annotations

Catalysis of the reaction: mycophenolic acid O-acyl-glucuronide(1-) + H2O = mycophenolate + H+ + D-glucopyranuronate.

Identifier: GO:0102390
Parent terms: is a carboxylic ester hydrolase activity
Aspect: molecular function
Evidence codes: IEA electronic annotation

Genes annotated directly (1):
- ABHD10 (abhydrolase domain containing 10, depalmitoylase): enables, IEA
